Therapeutic Target Database, clinical trial target

Drugs by highest clinical status
Phase 1: LX9211 (inhibitor)

Function: Regulates clathrin-mediated endocytosis by phosphorylating the AP2M1/mu2 subunit of the adaptor protein complex 2 (AP-2) which ensures high affinity binding of AP-2 to cargo membrane proteins during the initial stages of endocytosis. Isoform 1 and isoform 2 display similar levels of kinase activity towards AP2M1. Regulates phosphorylation of other AP-2 subunits as well as AP-2 localization and AP-2-mediated internalization of ligand complexes. Phosphorylates NUMB and regulates its cellular localization, promoting NUMB localization to endosomes. Binds to and stabilizes the activated form of NOTCH1, increases its localization in endosomes and regulates its transcriptional activity.
EC number: EC 2.7.11.1
Class: Kinase
Synonyms: Adaptor-associated kinase 1
Gene: AAK1
Target: Adaptor-associated kinase 1 (AAK1)
